Organism: Homo sapiens
Source: miEAA, NPInter mature

microRNAs (24):
hsa-miR-6088, hsa-miR-7-1-3p, hsa-miR-301b-3p, hsa-miR-301a-3p, hsa-miR-369-3p, hsa-miR-130a-3p, hsa-miR-450b-3p, hsa-miR-139-3p, hsa-miR-124-3p, hsa-miR-107, hsa-miR-769-3p, hsa-miR-4770, hsa-miR-4256, hsa-miR-7-2-3p, hsa-miR-20a-3p, hsa-miR-593-3p, hsa-miR-544a, hsa-miR-490-3p, hsa-miR-143-3p, hsa-miR-335-3p, hsa-miR-3148, hsa-miR-506-3p, hsa-miR-103a-2-5p, hsa-miR-454-3p

microRNA set: LMO4
